# otic vesicle development

Organism: Xenopus laevis
Source: Gene Ontology annotations
Aspect: biological process
Evidence codes: IMP mutant phenotype

The process whose specific outcome is the progression of the otic vesicle over time, from its formation to the mature structure. The otic vesicle is a transient embryonic structure formed during development of the vertebrate inner ear.

Genes annotated directly (1):
- mcrs1.L (microspherule protein 1 L homeolog): acts upstream of or within, IMP PMID:32891623

Further genes annotated to more specific terms (5):
irx1.L, six1.L, sobp.L, sox9.L, sox9.S

Identifier: GO:0071599
Parent terms: is a sensory organ development; is a tube development; is a inner ear development; is a epithelium development
Child terms with annotated genes: otic vesicle morphogenesis (5)
